Set: Annular pancreas (HP:0001734)
Species: Homo sapiens
Database: Enrichr library Human Phenotype Ontology
Set type: genes associated with a phenotype
Resource: http://www.human-phenotype-ontology.org/

Genes (9):
SKI, RARB, RECQL4, GABRD, PRDM16, KCNAB2, STRA6, FOXF1, MYCN
